Organism: Homo sapiens
Source: Enrichr library CellMarker Augmented 2021
Set type: marker genes of a cell type
Resource: http://biocc.hrbmu.edu.cn/CellMarker/

Genes (101):
- JAML (junction adhesion molecule like)
- FGD2 (FYVE, RhoGEF and PH domain containing 2)
- SIGLEC7 (sialic acid binding Ig like lectin 7)
- FCGR3A (Fc gamma receptor IIIa)
- SPI1 (Spi-1 proto-oncogene)
- CSF1R (colony stimulating factor 1 receptor)
- NCF2 (neutrophil cytosolic factor 2)
- LILRB3 (leukocyte immunoglobulin like receptor B3)
- RNASE6 (ribonuclease A family member 6)
- CCR5 (C-C motif chemokine receptor 5)
- GIMAP4 (GTPase, IMAP family member 4)
- CLEC10A (C-type lectin domain containing 10A)
- MNDA (myeloid cell nuclear differentiation antigen)
- RGS18 (regulator of G protein signaling 18)
- MS4A6A (membrane spanning 4-domains A6A)
- CYBB (cytochrome b-245 beta chain)
- TLR8 (toll like receptor 8)
- PTAFR (platelet activating factor receptor)
- CTSS (cathepsin S)
- DPEP2 (dipeptidase 2)
- SLC11A1 (solute carrier family 11 member 1)
- LY86 (lymphocyte antigen 86)
- MS4A14 (membrane spanning 4-domains A14)
- BIN2 (bridging integrator 2)
- APOBR (apolipoprotein B receptor)
- SIGLEC14 (sialic acid binding Ig like lectin 14)
- HSPA7 (heat shock protein family A (Hsp70) member 7 (pseudogene))
- HAVCR2 (hepatitis A virus cellular receptor 2)
- NCF1C (neutrophil cytosolic factor 1C (pseudogene))
- AOAH (acyloxyacyl hydrolase)
- C1orf162 (chromosome 1 open reading frame 162)
- C5AR1 (complement C5a receptor 1)
- NCF1B (neutrophil cytosolic factor 1B (pseudogene))
- SIGLEC5 (sialic acid binding Ig like lectin 5)
- TLR2 (toll like receptor 2)
- VSIG4 (V-set and immunoglobulin domain containing 4)
- LILRB2 (leukocyte immunoglobulin like receptor B2)
- FCGR2B (Fc gamma receptor IIb)
- P2RY13 (purinergic receptor P2Y13)
- CD300A (CD300a molecule)
- CD14 (CD14 molecule)
- DOK2 (docking protein 2)
- MPEG1 (macrophage expressed 1)
- LYZ (lysozyme)
- CLEC7A (C-type lectin domain containing 7A)
- CCR1 (C-C motif chemokine receptor 1)
- MS4A7 (membrane spanning 4-domains A7)
- CD53 (CD53 molecule)
- CSF3R (colony stimulating factor 3 receptor)
- SIGLEC1 (sialic acid binding Ig like lectin 1)
- FCGR2C (Fc gamma receptor IIc (gene/pseudogene))
- SIGLEC9 (sialic acid binding Ig like lectin 9)
- IGSF6 (immunoglobulin superfamily member 6)
- C3AR1 (complement C3a receptor 1)
- FGR (FGR proto-oncogene, Src family tyrosine kinase)
- HK3 (hexokinase 3)
- CYTH4 (cytohesin 4)
- FGL2 (fibrinogen like 2)
- FPR2 (formyl peptide receptor 2)
- CSF2RB (colony stimulating factor 2 receptor subunit beta)
- CLEC12A (C-type lectin domain family 12 member A)
- LST1 (leukocyte specific transcript 1)
- FCGR3B (Fc gamma receptor IIIb)
- LILRA3 (leukocyte immunoglobulin like receptor A3)
- CLEC5A (C-type lectin domain containing 5A)
- MS4A4A (membrane spanning 4-domains A4A)
- TYROBP (transmembrane immune signaling adaptor TYROBP)
- LRRC25 (leucine rich repeat containing 25)
- CD300C (CD300c molecule)
- FPR1 (formyl peptide receptor 1)
- VNN2 (vanin 2)
- SLA (Src like adaptor)
- PLEK (pleckstrin)
- CD86 (CD86 molecule)
- SIRPB2 (signal regulatory protein beta 2)
- S100A9 (S100 calcium binding protein A9)
- LCP2 (lymphocyte cytosolic protein 2)
- CD163 (CD163 molecule)
- ITGB2 (integrin subunit beta 2)
- LILRB1 (leukocyte immunoglobulin like receptor B1)
- PILRA (paired immunoglobin like type 2 receptor alpha)
- ALOX5 (arachidonate 5-lipoxygenase)
- FCN1 (ficolin 1)
- NCF4 (neutrophil cytosolic factor 4)
- S100A8 (S100 calcium binding protein A8)
- NFAM1 (NFAT activating protein with ITAM motif 1)
- TREM1 (triggering receptor expressed on myeloid cells 1)
- ITGAM (integrin subunit alpha M)
- HCK (HCK proto-oncogene, Src family tyrosine kinase)
- S100A12 (S100 calcium binding protein A12)
- ITGAX (integrin subunit alpha X)
- NCF1 (neutrophil cytosolic factor 1)
- IL10RA (interleukin 10 receptor subunit alpha)
- AIF1 (allograft inflammatory factor 1)
- AQP9 (aquaporin 9)
- MYO1F (myosin IF)
- CD300LB (CD300 molecule like family member b)
- CD300LF (CD300 molecule like family member f)
- FCER1G (Fc epsilon receptor Ig)
- CEACAM4 (CEA cell adhesion molecule 4)
- LILRA1 (leukocyte immunoglobulin like receptor A1)

Gene list: Monocyte:Spleen
